ZNF565 (zinc finger protein 565)
Homo sapiens, ChEA3 tissue library, muscle

Content: genes co-expressed with the factor in samples of this tissue

Co-expressed genes (300):
LYPLAL1 PEX2 HELQ EMC3 MED7 RNF13 IMMP2L CCDC126 CRBN LIPT1 GTPBP8 MNAT1 GIN1 MRPS17 FAM204A ELP4 SLC25A26 RPP30 MRPS10 FMC1 RWDD1 MRPL40 TTC1 MRPL50 MRPS18C
COX16 SLIRP DNAJC19 CRIPT ZNF181 MCEE CGRRF1 KBTBD3 SMIM11B XPA NDUFS4 ARL14EP TMEM126A ZNF790 COMMD9 MRPL27 LAMTOR3 SRFBP1 OSGEPL1 DHRS7B HUS1 TATDN3 SIRAL1 HIKESHI MYNN
CDKL3 CEP20 ZNF420 TZMP1 THAP1 UFSP2 MED18 MRPL33 ZNF271P THUMPD2 SETD9 RABL3 EXOSC7 LSM3 IAH1 RP13-512J5.1 KRT10-AS1 DEMA1 PRPF18 AK6 GLRX2 EEF1AKMT1 GALK2 TPRKB CRADD
PTS SCNM1 ANAPC10 OMA1 UTP11 TEFM DNAJC24 FAM161B MRPS28 OXSM ABRAXAS2 DNAJC12 ZCRB1 TATDN1 STX8 TOMM7 APIP PSMC2 ATP5MK ZNF14 FARS2 MRPL44 LYRM2 ZNF438 SNUPN
TTC33 CYP20A1 MRPL57 RP11-80H18.3 GEMIN2 CHURC1 CCDC25 SDHAF2 GTF2H5 CWF19L2 TFB1M OSER1 LSM5 RPF2 BTD VPS29 NDUFB6 ITGAE COMMD3 TIMM8B MRPS33 ZNF502 KIF9 PLGRKT IRF2
RPL21P18 CYSTM1 MRPL48 MMADHC RPL21P119 PIGP BPGM ETFBKMT C9orf78 COPS4 MTRF1 CDC26 WDR70 CDADC1 RBM48 ISY1 KGD4 EAPP MRPL1 NDUFAF7 COA3 EIF1AY NDUFAF4 SDHAF4 NDUFA2
ZNF32 ANXA2R RP11-734J24.1 HACL1 RP11-139K1.2 AC005480.1 RNFT1 TVP23C PLAAT3 CTC-232P5.4 LRRC28 ZNF277 LIMS3 MTCP1 COX17 SELENOK IMMP1L RPL18AP16 ZCCHC4 RP11-416H1.1 MED11 ELP3 MRPL20 MED4 SNAPC5
RSRC1 DRG1 RPS13 SDHAF3 AC017080.1 RPL7P6 UBE2V2 AMZ2P1 MPPE1 RPL21P5 RP11-1042B17.1 CLEC2B BTF3L4P2 TECRP1 RP11-111F5.5 TRIM16L IFT46 ANXA7 RP11-466F5.9 RP11-203F10.6 PEX12 TIMM9 PCGF1 MED21 ZNF25
AC092798.2 CNIH4 RP11-267J23.1 THOC7 PTRHD1 RPL32P29 SMUG1 PTRH2 PHAX RPL21P10 FGFR1OP2 SPESP1 TRAPPC2B AC093142.2 RPS12P26 RPLP1P6 RP11-560I19.2 RPS18P12 DCUN1D1 ADPRM NKIRAS1 RP11-193E15.4 NAA38 RP11-407P2.1 RP3-393E18.1
MRPL21 TANK NIT2 RP11-296O14.1 TRMO RPL12P10 LAMTOR5 NGDN C2orf76 NDUFA12 RP11-151F5.2 RPL21P131 FAM114A2 RPL34P27 RP1-228H13.1 RPL12P12 MRPL36 DHRS7 C1D RP11-112J1.1 MIA2 ZCWPW2 DUSP11 RPL12P1 FYTTD1
ZFAND1 KLHL28 MRPS14 STX17 RP11-9D8.1 RPL3P1 CDC40 AC096649.1 RPS18P13 RPL34P6 AC006386.1 AC012005.1 CTC-209L16.1 RP11-405L18.4 RPL34P34 RP11-389O22.4 RPLP1P11 ZNF461 RP4-612B18.1 RP11-134K1.2 RP11-118F2.2 RPL35AP33 RPL34P31 AC017079.4 PSMC1P5
RP11-452N17.1 MRPL51 VCF2 CCDC146 AC144530.1 RPL7P16 THAP5 WBP4 RP11-864N7.2 RPL21P44 ENY2 BOLA3 WASHC3 RP1-181J22.1 TRMT10C RPL7P24 TMBIM4 RPL21P33 MMAA PDCL3 RPL6P27 RP11-234A1.1 NKAPL RPL39P38 RPL34P1
